GNAO1
Homo sapiens, Enrichr library BioPlex 2017

Set type: proteins that physically interact with the named protein or belong to its complex
Resource: http://bioplex.hms.harvard.edu/

Genes (15):
KIFAP3, GNG3, HOXB5, DNAAF2, GNAI1, JSRP1, DGUOK, CD69, GJB7, NUFIP1, ARMC1, HAX1, GNAI3, GNAI2, DUSP22
